Gene set: GOBP_NEGATIVE_REGULATION_OF_MACROPHAGE_DIFFERENTIATION
Species: Homo sapiens
Database: MSigDB 2026.2.Hs, GO biological process
Description: negative regulation of macrophage differentiation
Exact source: GO:0045650

Members (8):
- PTPN2 (protein tyrosine phosphatase non-receptor type 2)
- QKI (QKI, KH domain containing RNA binding)
- INHA (inhibin subunit alpha)
- INHBA (inhibin subunit beta A)
- TAOK3 (TAO kinase 3)
- ADIPOQ (adiponectin, C1Q and collagen domain containing)
- MIR486-1 (microRNA 486-1)
- C1QC (complement C1q C chain)
